Organism: Homo sapiens
Source: Enrichr library Rare Diseases GeneRIF ARCHS4 Predictions
Set type: genes associated with a disease
Resource: https://www.ncbi.nlm.nih.gov/gene/about-generif

Genes (200):
PDLIM3, IGFALS, ADSS1, SLC39A13, MST1, AFM, E4F1, FZR1, ACSL1, LMCD1, DUSP13B, IFFO1, PEBP4, STBD1, PPDPFL, PFKFB1, IRAK2, ACTN3, PPP1R3A, RP11-69H7.2, NT5C1A, ICAM1, TNNC2, RCE1, HJV,
FHL1, TMOD4, TNIP1, ADI1, TXLNB, TRDN, SLN, ANKRD23, SRL, H6PD, FAM47E-STBD1, CA3, RTEL1-TNFRSF6B, CCDC9B, TNNT1, CYP2C9, FITM1, TRIM54, AC013461.1, OR6L2P, PDE4DIP, LRRC39, SMTNL1, JMJD8, SVIL,
STEAP3, MYH2, MYBPC2, GHR, C3P1, LRRC24, COQ8A, DMPK, KIF1C, ENO3, FBP2, HAO1, SPSB1, SLC25A47, TMEM38A, SRPK3, LDHD, CASQ1, PLAUR, SEC14L2, PGAM2, MYPN, CPB2, SMCO1, ZNF79,
TEX2, ARHGDIA, F9, CACNA1S, ASB10, ACSM2A, MAT1A, MCRIP2, KAZALD1, SPATC1, TBC1D8, CYP4A11, LENEP, RPL3L, CACNG1, AMPD1, PACSIN3, RNF224, STAC3, MYOZ3, APOBEC2, TRIP10, PERM1, MYL1, XIRP2,
WI2-1896O14.1, C8B, GAMT, ATP2A1, TNNI2, RP11-766F14.2, ACP4, AKR1C4, TNNT3, LRRC14B, ZNF446, ANGPTL3, OBSCN, CRAT, CIMAP1B, HPR, BEST1, PYGM, SAA4, RYR1, HEXIM1, SLC27A1, SMTNL2, MMP19, TMPRSS6,
GGCX, SAMD4A, RXFP4, MYADML2, MYOT, COX6A2, SGCA, HSD3B7, TCEA3, NTN3, JPH2, WFIKKN1, C10orf71, RAB11FIP3, ACSM5, FYCO1, CMYA5, MYF6, LRRC2, CCDC57, PFKFB3, KYNU, ADH4, CKM, UCP3,
ZBTB47, DHRS7C, SCN4A, SLCO1B1, COX20, DNASE1L1, SYPL2, KLHL40, LACTB, CIMAP1A, PLPP7, OSGIN1, PRKAG3, AC004980.7, KLHL38, KIF13A, MYBPC1, ECHDC2, RP4-816N1.8, AJM1, SPHK1, GYS2, IL27, RP5-966M1.6, ALDH1L1,
SLC22A1, PEX39, FHL3, SHISA4, MB, ACTA1, ADH1A, SPSB2, OPTN, ANG, LMOD2, HSPB6, TIGD5, MYOZ1, ITIH4, FBXO40, NEB, KLHL41, TCAP, DUSP3, PPP1R3C, G0S2, TPM2, HP, MYLK2

Set: Hypogonadism cardiomyopathy
